Factor: Lmnb1 (lamin B1)
Species: Rattus norvegicus
Database: ChIP-Atlas target genes
Method: ChIP-seq peaks within 5 kb of the transcription start site, averaged over public experiments; at most 1,000 genes are listed

Genes ranked by mean peak score (13):
Rhoxf5 Vezf1 Cuedc1 LOC499584 Ddr2 Usp29 Lypd6b Rn18s Otud7b LOC257642 Ppara Slc19a1 Plcl2
